Organism: Homo sapiens
Source: Probes & Drugs

Targets (4):
- FBXO3 (F-box protein 3): biochemical pActivity 4.7
- KDM4E (lysine demethylase 4E): biochemical pActivity 4.6
- CYP1A2 (cytochrome P450 family 1 subfamily A member 2): biochemical pActivity 4.8
- FFP: biochemical pActivity 4.2

Compound: PD232606
